Vulvar cancer
Homo sapiens, Enrichr library Rare Diseases AutoRIF ARCHS4 Predictions

Set type: genes associated with a disease
Resource: https://amp.pharm.mssm.edu/geneshot/

Genes (200):
ABCC1, ABCD1, ACIN1, ACTN4, ADAM15, AKT1, AKT1S1, ANAPC2, ANKRD52, ANXA11, AP1B1, AP3D1, APH1A, ARHGEF11, ATXN2L, ATXN7L3, BAG6, BCL3, BCL9L, BLTP2, CALR, CANT1, CAPN1, CAPN15, CAPNS1,
CAPZB, CARM1, CCAR2, CCDC71, CDC42BPB, CENPB, CERS2, CHMP4B, CHPF2, CLCN7, CLPTM1, CLUH, CMTR1, CNOT12, CORO1B, CTDSP1, CTSZ, CYFIP1, DCAF15, DLST, DNM2, EHD1, EIF3B, EIF4G1, ELF4,
ERF, ESRRA, FAM120A, FBRS, FLII, FOSL2, FURIN, GAA, GAK, GANAB, GATAD2A, GCN1, GIPC1, GNAI2, GNB2, GRINA, GRN, HDGF, HDLBP, HNRNPL, HNRNPUL1, IL13RA1, INF2, INPPL1, INTS1,
IRAK1, ISY1-RAB43, KDM5C, KHNYN, KHSRP, KIAA2013, KLF16, LAMP1, LASP1, LMNA, LRP10, LRP5, LRRC59, MAN2B1, MAPKAPK2, MGAT1, MGAT4B, MINK1, MLEC, MMP14, MOGS, MVP, MYH9, MYO1C, MYO1E,
MYO9B, NACC1, NAGLU, NCOR2, NDST1, NECTIN2, NELFB, NFE2L1, NFKB2, NIBAN2, NOP9, NUCB1, OGFR, P4HB, PACSIN2, PCNX3, PHRF1, PI4K2B, PIEZO1, PIM3, PLCB3, PLEKHM2, PLXNB2, PNPLA6, PPARD,
PPP6R1, PRKCSH, PRRC2A, PTBP1, PTPN1, RAB1B, RAB35, RAB5C, RAD23B, RAPGEF1, RELB, REXO1, RPS6KA4, RRBP1, RUSF1, RXRA, SART1, SBF1, SBNO2, SCAF1, SDC1, SDF4, SEC16A, SEC61A1, SEPTIN9,
SERINC2, SH3BP1, SLC27A4, SLC38A10, SLC39A7, SLC4A2, SMARCD2, SMG5, SNX33, SPSB1, SQOR, SRC, ST14, STK24, STRN4, SUPT6H, SURF4, SZRD1, TAOK2, TBC1D2B, TBC1D9B, TFE3, TGOLN2, TICAM1, TJP2,
TLN1, TMBIM1, TMEM127, TMEM259, TMEM63B, TNIP1, TPCN1, TPD52L2, TRAF7, TRAPPC10, TRIM25, TRIP10, U2AF2, UBE2Z, UNC93B1, UPF1, USF2, VASP, WDR1, WDR81, XAB2, ZC3H12A, ZC3H7B, ZDHHC5, ZNF865
